Organism: Homo sapiens
Source: Harmonizome dataset TISSUES Curated Tissue Protein Expression Evidence Scores
Set type: tissue
Association: protein-tissue associations by integrating evidence from manual literature curation
Measurement: association by literature curation

Genes (7):
- BLTP1 (bridge-like lipid transfer protein family member 1)
- ETV1 (ETS variant transcription factor 1)
- GIN1 (gypsy retrotransposon integrase 1)
- PUS7L (pseudouridine synthase 7 like)
- RCL1 (RNA terminal phosphate cyclase like 1)
- SLC30A6 (solute carrier family 30 member 6)
- ZNF28 (zinc finger protein 28)

Gene set: seminoma cell
A type of cancer of the testicles. Seminomas may spread to the lung, bone, liver, or brain. (BRENDA Tissue and Enzyme Source Ontology, BTO_0004210)
